# HAS1

Organism: Saccharomyces cerevisiae
Source: YeastEnrichr library PPI Hubs BioGRID 2018
Set type: interaction partners of the named gene

Genes (121):
ATG1 BCK1 BFR1 BMS1 BRX1 BUL2 CBF5 CIC1 CKA1 CMK1 CRM1 DBP10 DHH1 DSN1 EBP2 ENP1 ERB1 ERP2 ESF2 GAR1 GLC7 HAS1 HCA4 HHT1 HHT2
HRK1 HSP104 HTA2 IMP4 IPL1 KRI1 KRR1 KSP1 KSS1 LAS1 LOC1 LSG1 MAG2 MAK11 MAK21 MAK5 MMS22 MRD1 MRT4 MTR4 NAT1 NHP2 NIP7 NOB1 NOC2
NOC4 NOG1 NOG2 NOP12 NOP14 NOP15 NOP2 NOP4 NOP58 NOP6 NOP7 NOP9 NSA1 NSA2 NUG1 NUP116 ORC1 PDP3 PHO85 PRP43 PUF2 PUF3 PUF6 PWP2 RIX1
RLP24 RLP7 RPA135 RPC82 RPF1 RPF2 RPL1A RPL25 RPL7B RQC2 RRP1 RRP15 RRP17 RRP5 RSA4 RSM18 RSP5 RTK1 SBA1 SFA1 SKI2 SLS1 SNF1 SNP1 SPB4
SRP1 SSB2 SSF1 TEM1 TIF6 TOM1 TPK1 TRM112 UBC9 UBP10 UBP3 ULP2 URB1 UTP10 UTP7 UTP8 UTP9 VAM6 YCK1 YCK2 YTM1
